# HSPA1A (heat shock protein family A (Hsp70) member 1A)

Organism: Homo sapiens
Source: ChIP-Atlas target genes
Method: ChIP-seq peaks within 1 kb of the transcription start site, averaged over public experiments; at most 1,000 genes are listed

Genes ranked by mean peak score (1000):
EPRS1, POLR2J3, SYNRG, DNAJC16, SCNM1, LYSMD1, NPAS4, ZNF576, IRGQ, CREBL2, ZNF226, ICE1, CCDC59, NRDE2, MDM4, POLR3F, GUK1, DZANK1, HEATR1, PARP2, ZNF383, ILF3, UFD1, CDC45, WDR43,
DBF4B, RIMOC1, NUF2, BRPF1, ZMPSTE24, RBM28, ZNF461, PSTK, POLDIP3, SETDB1, MTREX, DHX29, TARS1, SAYSD1, SEC23B, GPATCH1, SMN2, SMN1, PHIP, ITGB3BP, EFCAB7, HSPE1-MOB4, HSPE1, HSPD1, ZNF565,
ZNF146, RABGGTB, DHDDS, NVL, RABGAP1L, ATF6, SERTAD3, MGST3, DCP1B, ZNF292, RWDD1, MRPL45, MED23, ZCCHC3, NME1-NME2, NME1, TMEM242, HEMK2, ZNF227, ZNF233, DDI2, TTI2, GTF2H4, SENP8, MYO9A,
GCLM, CAND1, ABHD16A, ZNF507, VIRMA, RPTOR, DYNLRB2, CPN2, THEM4, H4C3, TTC33, TSN, LRP6, UCHL5, RO60, CHD8, ZNF585A, STAT2, SRCAP, LOC730183, CENPF, VTA1, NMBR, TSNAX, COX20,
B3GALNT2, SDE2, PLK3, LSM6, LINS1, GSPT1, ASB7, SSBP1, DRC8, VPS26C, RBM42, EXOC5, ERCC5, BORCS7, AP5M1, RFC3, RBL1, COA6, TM9SF4, MED18, FAF1, PPP1R12B, VPS29, RAD9B, PIN4,
GFRA3, SDCCAG8, PAXBP1, GSTA4, CEP170, CCNH, ZNF780A, ARIH1, PSMD8, POT1, BLOC1S1, SNRPC, PKM, IER5, FBXO4, RPL27, FRG1, CAMLG, ZNF688, WDR74, TSPAN10, STAT3, NPLOC4, HPS5, GTF2H1,
DRG2, LOC112694756, GTF2B, DTWD2, CREM, ZNHIT6, PLD3, MBD1, C19orf47, ARL17B, ARL17A, ZNF793, MTF2, LUC7L2, FMC1-LUC7L2, FMC1, VCPKMT, TAF13, PMAIP1, ENDOV, NSFL1C, KDM5C, CUTA, CPEB4, CNPY3,
IFT38, BNIP1, ALG10, SNRPA, NECAP1, H4C15, H4C14, SLX9, DYNC2I2, CNIH3, ACTMAP, BRWD1, ZNF527, ZNF221, TBC1D5, TBC1D13, SETD1A, LIG4, CHCHD3, AP3S1, ABHD13, ZNF302, SLC35A4, NBPF1, KMT2B,
FAM185A, ELP3, DEPDC1, APBB3, ZNF350, TSFM, SLC33A1, SLC25A32, MED4, HAX1, DCAF13, CCDC174, ZNF420, FAM156B, FAM156A, CSTF2T, ZNF133, TIMELESS, THAP10, SLC24A1, SFSWAP, LRRC49, INTS14, EPG5, DCLRE1B,
AP4B1, TTC1, TAF3, SLC35E2B, DDX41, CUL7, ALG10B, ZNF518A, RBBP5, KDM1A, COMMD4, ATAD5, CDC50A, THOC1, QSOX1, DSTYK, NOAZFP, ZNF230, TRIAP1, POLR3B, NABP2, KPNA5, TYW3, KNTC1, HACL2,
CRYZ, ATP5MF-PTCD1, ATP5MF, ZNF451, ZNF341, TBPL1, SNX17, RAD51AP1, PEPD, NUDCD3, EIF2B4, FERRY3, ATG4C, ADSS2, ZNF780B, TOR1AIP1, SUGCT, MPLKIP, HTR5A, ECH1, ABCF2, ZNF891, ZNF10, SUPV3L1, RAB1A,
PSMD3, PRKAB2, NUP133, NDUFS4, NADK2, MRPL38, MAP3K7, IRAK1BP1, CHD1L, CCT8, ZNF391, PPIL1, PBX1, GPATCH8, FAM86B1, E2F7, ARL1, ARHGEF7, TMED7-TICAM2, TMED7, RPS26, OGA, HTRA2, CXorf58, COX16,
ZNF787, ZNF529, UBIAD1, TRAK2, STRADB, SNX14, NOL6, MTR, GINS1, EIF2D, ARMH3, WDR70, SPNS1, LDHB, ING3, GPBP1, GLIPR1L1, EEF1A1, CRADD, COX5A, BOD1, ZSWIM7, ZNF260, TTC19, TMEM222,
TBCB, SMG9, SLC30A10, POLR2I, PLEKHM3, PCBP2, GABPA, FNTB, CCDC167, ATP5PF, ATP5MJ, ZNF223, RPL32, RPL11, RMND1, PIGU, NDUFS7, MTBP, MSL2, MRPL13, DCPH1, ZNF438, RPL23, PWP2, PPM1D,
NDUFA12, LOC102724159, CHMP7, AP5S1, ZNF830, ZNF567, ZNF25, TSC1, SASS6, PET117, MCM3, KAT14, HIGD2B, GFI1B, CCT6B, C1orf53, BBS4, APH1A, SEC22B, NET1, GET1-SH3BGR, GET1, CERS5, ASH2L, YIF1B,
UBOX5, RAB11FIP2, MTMR14, MORC3, H4C4, GSK3A, FASTKD5, COQ8A, BET1, ZBTB40, SUFU, PKN2, MRPS11, MRPL46, IBA57, GOLGA5, CHEK1, CEBPG, ACTR1A, AARS2, STX8, MAZ, EIF3D, CFAP52, CDC73,
BSDC1, ATXN7L2, ZNF829, ZNF568, WTAP, TRDMT1, SOD2, REV3L, DEDD, CEP350, C1orf174, AMZ2, ABCC10, TSLIG1, WDR87, SSBP2, SLC39A3, SIPA1L3, RBBP4, PSMC1, MOSPD2, LONP2, INTS12, HSD17B11, GSTCD,
FANCB, DPH5, CLPTM1, CDK8, ATP8B3, ABCC11, WASF1, IFT56, TSEN15, PUM3, PRELID2, PDE4D, OGFOD2, NOLC1, LRRK2, KLHDC10, GEMIN5, DNAJC24, DCDC1, CDC40, AP3B1, AMOTL1, ZDHHC6, ZBTB45, VTI1A,
SRP9, SPRYD4, RETSAT, PPIL4, FANCD2, ESCO2, CCNI, CCNA2, XPNPEP3, UBL7, ST13, PRRC2C, PEX3, PA2G4, NAA35, LTN1, KCNN3, GOSR2, ADAT2, ZFP91, XRCC2, TXNDC15, TPT1, STX18, SDAD1,
PUM1, POC5, PDE4DIP, PAFAH2, MRPL55, LPXN, CCAR2, ARNT, ZNF331, VPS50, SDHAF3, RRP15, RAB3GAP2, RAB18, PIGK, MCTS1, HEPACAM2, CLTC, CENPW, BCAS2, ZNF764, ZNF585B, TMEM101, TARS3, SECISBP2L,
SCAF11, RABIF, PCM1, NOC3L, MRPS16, IPO4, IKZF3, COPS7A, CFAP410, CCNT1, DYNLT2, SUGT1, SF3A1, PDIA4, NUP107, NCOA5, HELB, ERMARD, CCDC157, ATRN, ALG14, ZNF571, ZNF540, ZNF410, TMEM39B,
PPIP5K2, POLE4, GIN1, GGN, FAM193B, ZSCAN16, TBP, SNAPC5, SETD3, PSMB1, PHB1, NSUN6, MMUT, MINDY3, MAN2C1, DR1, DHX16, CENPQ, CCNK, CACUL1, ARL5B, ACVR1, TMEM205, SLC35B4, SLC16A10,
SETDB2, RTTN, PGGT1B, NEURL4, MIA3, MED1, KPTN, ERI1, CCDC159, CAB39L, APOLD1, AFG1L, ZC3H10, SMAP1, SLC4A2, RPAP2, RACGAP1, PHF5A, PGBD4, PDCD5, HDAC6, GLMN, EZH2, EMC7, DYRK4,
CENPS-CORT, CENPS, CDK5, ACO2, ZNF566, ZNF212, USP9X, UQCRFS1, TIMM50, SMIM10L1, SLC25A53, RPS3A, RPS27, PRH1-TAS2R14, HIF1AN, HEXA, DENND4A, CCPG1, CCNG1, PIERCE2, ZC3H15, ZBTB37, USF1, TMEM168, TGFBR3,
RRAGC, RHEBL1, REEP6, PEX11B, PCSK4, NFE2L2, MFAP3, KAT7, FAM114A2, EXOSC8, CDK11A, ATF7IP, ALG5, SMARCB1, RPF1, PON2, POFUT1, PLAGL2, NHSL1, MRPS30, GTF2H2C_2, GTF2H2C, ZZZ3, VPS37A, TUBE1,
SPATA9, METTL25B, RNASEH2B, RHOBTB3, NUP205, NEDD9, MRPL1, MLLT10, METTL2B, LRCH4, ISG20L2, FBXO24, FAM229B, CNOT7, ZNF222, SPEF2, SHOC2, SECISBP2, RPAP3, OTUD3, N4BP2L2, MEMO1, MCCC1, LYRM4, LAMP1,
KBTBD7, HMGN3, QTMAN, FARS2, DESI2, CNPY2, BBIP1, B4GALT3, ZNF428, ZFP30, USP16, UBE4B, UBAP2L, SRSF2, SRRT, RNF144B, PSMA6, PRORP, PRCD, PPP2R3C, PINX1, PAF1, MFSD11, MAGOHB, GDF5,
EZH1, CYP20A1, CEP250, LTAP1, ATG2A, ATAD2, ARHGAP18, AFF1, AARSD1, ZNF790, YTHDF2, UBE2Q1, TMEM59, THUMPD3, SCYL3, SCAF4, NOL12, IKZF5, GTF3C5, GET4, EPC1, DNAJC9, CCDC97, CCDC71L, ARL6,
ACADSB, ZBTB18, SKIC3, TOP3A, TOMM40, FAABTP, TDP2, SREK1, SMCR8, SLC25A36, RNF187, PRDM4, PHF13, NUP85, NOL7, MRPL19, GTF2IRD2B, EGLN1, DCTN6, C15orf61, BRIX1, ARSK, AHI1, ACOT13, WDHD1,
USP48, UBE3B, TRMT2A, TMEM147, SOCS4, RPL5, RPL22, RANBP1, MFN2, MEGF8, MANEA, DDX42, CRLS1, CDKN2C, CCDC47, CCAR1, AGPAT5, ZNF607, WDR77, VPS26A, VKORC1, PEX19, PAK2, NUDT15, NOL8,
ETFBKMT, CENPP, ATP5PB, SELENOH, NCDN, KIAA0319L, GAR1, ERLIN2, DNAJC18, DMAC2, DHX33, CTH, CGRRF1, CCNT2, ASF1B, ZNF771, ZNF335, TMEM187, ST7, PRR14, PLK4, PCNX4, HCFC1, FRA10AC1, EDC3,
CRELD2, CCDC138, ALG12, ZSCAN12, ZGRF1, WDR62, TNPO3, THAP8, TFAM, SNRPE, RNGTT, PPP1R11, PAIP2B, OS9, LARP7, C2CD5, ZNF573, ZNF547, ZNF382, WDFY2, UTP15, UPF2, TRAPPC2B, PRC1, PARG,
MRPS23, MRFAP1L1, KDM3A, POFUT3, DPY19L4, COPS8, CCDC88A, ANKRA2, ACADS, ZNF155, WDR18, WDR11, TRIP11, TOMM5, TOMM20, THAP1, SRRM1, S100A13, RTN4IP1, QRSL1, PAK1IP1, NBN, MRPS14, GPN3, FAM216A,
DYRK1B, DGCR8, CHTOP, C6orf52, BBS10, ARL6IP1, AP2B1, ZKSCAN8, VPS33A, TRUB2, TK1, SRSF10, RALGDS, PUS7L, PPP1R12A, NUP155, NEK2, MRE11, MITD1, METTL6, IRAK4, HBS1L, GGPS1, GCLC, EAF1,
DMKN, CYREN, CUL2, COQ4, CLIC4, CDK13, CCDC117, ARID4B, ANKRD49, TMEM14C, SRSF7, RRM1, POLK, NR2F1, KLHL20, IPO13, INTS2, ICE2, GTPBP10, EXO1, EVI5, EIF1B, DNAJC21, CYB5R4, CUEDC2,
CERT1, CEP43, ATR, ZNF181, ZFC3H1, YTHDC2, TRIM37, TIMM22, THAP2, TBK1, SRSF3, SLF2, SLC25A40, SF3A3, RIC8B, RBSN, RAB5B, PWP1, PSMC3, PFDN4, PAK4, OGG1, MTMR9, MRPS33, LTV1,
HLCS, FBXO48, DMAP1, DBF4, DAB2, CFAP206, APLF, AP3M1, AKIRIN2, ADK, ZFAND4, TMEM14B, TBCE, SLC39A7, RXRB, PRKACB, PPOX, PIP4P1, PIAS1, NUP153, NSA2, MAP2K1, KPNA3, GTF2H2, GOSR1,
GFM2, G6PC3, CKS2, ZNF786, VRK1, SRFBP1, SNRPD3, NUDT9, MRPL39, LRIG1, LLPH, KMT2E, GUCD1, TSLIG3B, ERO1B, ELP5, CTDNEP1, ALS2, ABCB8, ZNF300, ZBED3, TSPAN12, TMTC3, TMBIM4, TBX3,
SMU1, SIRT1, SF3B5, RNF170, NXT2, NFYC, LRRC8A, KYAT1, HSD17B12, HOOK3, HEMK1, FOXD2, TSLIG3C, ETFA, ERCC6L2, CEP290, CDK5RAP1, CARMIL1, BLOC1S5, ARFGEF2, ACBD6, WDR33, WBP4, UTP20, UBE2B,
TNKS, TNFAIP1, SIKE1, RRBP1, RPL37, RPL26, RNF43, RHOT1, PSMA5, PRR14L, POLR1H, MIER1, MAST4, KCTD15, IFT20, GOLGA7, ELF1, DNAI4, CFAP69, CDKL3, CCT5, CBFA2T2, ATPSCKMT, ABCB10, ZNF224
